# mitochondrial complex V (ATP synthase) deficiency nuclear type 4B

Organism: Rattus norvegicus
Source: Alliance of Genome Resources disease annotations
Evidence codes: IEA electronic annotation

A mitochondrial complex V (ATP synthase) deficiency nuclear type 4 characterized by onset at birth of horizontal and vertical nystagmus, abnormal primitive reflexes, and tonus dysregulation, followed by fatal encephalopathy that has material basis in autosomal recessive inheritance.

Associated genes (1):
- Atp5f1a (ATP synthase F1 subunit alpha): implicated via orthology, IEA based on ATP5F1A (Hsa)

Identifier: DOID:0070462
Synonyms: MC5DN4B; mitochondrial complex V (ATP synthase) deficiency, nuclear type 4B, encephalopathic type
Parent terms: is a autosomal recessive disease; is a mitochondrial complex V (ATP synthase) deficiency nuclear type 4
